microRNA set: inclusion body (GO:0016234)
Species: Homo sapiens
Database: miEAA, GO Annotations indirect mature

microRNAs (286):
hsa-let-7b-5p, hsa-let-7e-5p, hsa-miR-1-3p, hsa-miR-106a-5p, hsa-miR-106b-5p, hsa-miR-10a-5p, hsa-miR-10b-5p, hsa-miR-1226-3p, hsa-miR-1228-3p, hsa-miR-124-3p, hsa-miR-1249-5p, hsa-miR-1252-3p, hsa-miR-125b-1-3p, hsa-miR-125b-5p, hsa-miR-1260a, hsa-miR-1260b, hsa-miR-127-3p, hsa-miR-1275, hsa-miR-1276, hsa-miR-128-1-5p, hsa-miR-128-2-5p, hsa-miR-1292-5p, hsa-miR-1296-5p, hsa-miR-1302, hsa-miR-1303,
hsa-miR-130a-3p, hsa-miR-130b-3p, hsa-miR-130b-5p, hsa-miR-132-3p, hsa-miR-141-3p, hsa-miR-141-5p, hsa-miR-142-3p, hsa-miR-144-5p, hsa-miR-146a-5p, hsa-miR-146b-5p, hsa-miR-148a-3p, hsa-miR-148b-3p, hsa-miR-149-3p, hsa-miR-149-5p, hsa-miR-153-3p, hsa-miR-155-5p, hsa-miR-15a-5p, hsa-miR-15b-5p, hsa-miR-16-5p, hsa-miR-17-5p, hsa-miR-181a-5p, hsa-miR-181b-5p, hsa-miR-181c-5p, hsa-miR-181d-5p, hsa-miR-183-5p,
hsa-miR-188-3p, hsa-miR-18a-3p, hsa-miR-192-5p, hsa-miR-193b-3p, hsa-miR-193b-5p, hsa-miR-195-5p, hsa-miR-197-3p, hsa-miR-19a-3p, hsa-miR-200a-3p, hsa-miR-203a-3p, hsa-miR-205-5p, hsa-miR-20a-3p, hsa-miR-20a-5p, hsa-miR-20b-5p, hsa-miR-212-3p, hsa-miR-215-5p, hsa-miR-218-5p, hsa-miR-22-3p, hsa-miR-221-3p, hsa-miR-221-5p, hsa-miR-222-5p, hsa-miR-223-5p, hsa-miR-25-3p, hsa-miR-26b-5p, hsa-miR-296-3p,
hsa-miR-298, hsa-miR-29a-3p, hsa-miR-301a-3p, hsa-miR-301b-3p, hsa-miR-302a-5p, hsa-miR-30d-5p, hsa-miR-3150b-3p, hsa-miR-3156-3p, hsa-miR-3160-3p, hsa-miR-3163, hsa-miR-3187-3p, hsa-miR-324-3p, hsa-miR-324-5p, hsa-miR-326, hsa-miR-328-3p, hsa-miR-328-5p, hsa-miR-329-3p, hsa-miR-330-5p, hsa-miR-331-3p, hsa-miR-335-5p, hsa-miR-339-5p, hsa-miR-340-5p, hsa-miR-34a-5p, hsa-miR-34b-3p, hsa-miR-34c-5p,
hsa-miR-361-5p, hsa-miR-3613-3p, hsa-miR-362-3p, hsa-miR-3622a-3p, hsa-miR-3622b-3p, hsa-miR-3663-5p, hsa-miR-3666, hsa-miR-3674, hsa-miR-3680-5p, hsa-miR-376c-3p, hsa-miR-378a-3p, hsa-miR-378a-5p, hsa-miR-382-5p, hsa-miR-383-3p, hsa-miR-3925-5p, hsa-miR-3942-3p, hsa-miR-3978, hsa-miR-409-3p, hsa-miR-411-5p, hsa-miR-421, hsa-miR-423-3p, hsa-miR-423-5p, hsa-miR-424-5p, hsa-miR-425-3p, hsa-miR-4255,
hsa-miR-4260, hsa-miR-4262, hsa-miR-4295, hsa-miR-4298, hsa-miR-4424, hsa-miR-4435, hsa-miR-4477a, hsa-miR-4494, hsa-miR-4496, hsa-miR-449a, hsa-miR-449b-5p, hsa-miR-450a-2-3p, hsa-miR-4510, hsa-miR-4537, hsa-miR-454-3p, hsa-miR-455-3p, hsa-miR-4635, hsa-miR-4648, hsa-miR-4665-5p, hsa-miR-4682, hsa-miR-4701-5p, hsa-miR-4704-5p, hsa-miR-4709-5p, hsa-miR-4712-3p, hsa-miR-4716-5p,
hsa-miR-4719, hsa-miR-4728-5p, hsa-miR-4729, hsa-miR-4732-3p, hsa-miR-4755-3p, hsa-miR-4766-5p, hsa-miR-4767, hsa-miR-4773, hsa-miR-4781-3p, hsa-miR-4784, hsa-miR-4789-3p, hsa-miR-4798-3p, hsa-miR-483-5p, hsa-miR-484, hsa-miR-490-3p, hsa-miR-495-3p, hsa-miR-496, hsa-miR-497-5p, hsa-miR-505-3p, hsa-miR-506-5p, hsa-miR-5087, hsa-miR-5093, hsa-miR-5100, hsa-miR-5197-3p, hsa-miR-519a-3p,
hsa-miR-519b-3p, hsa-miR-519c-3p, hsa-miR-519d-3p, hsa-miR-520d-5p, hsa-miR-520g-3p, hsa-miR-520h, hsa-miR-524-5p, hsa-miR-526b-3p, hsa-miR-541-3p, hsa-miR-543, hsa-miR-545-3p, hsa-miR-548ac, hsa-miR-548ae-3p, hsa-miR-548ah-3p, hsa-miR-548aj-3p, hsa-miR-548aj-5p, hsa-miR-548am-3p, hsa-miR-548aq-3p, hsa-miR-548au-3p, hsa-miR-548bb-3p, hsa-miR-548d-3p, hsa-miR-548e-5p, hsa-miR-548f-5p, hsa-miR-548g-5p, hsa-miR-548h-3p,
hsa-miR-548j-3p, hsa-miR-548m, hsa-miR-548p, hsa-miR-548s, hsa-miR-548x-3p, hsa-miR-548x-5p, hsa-miR-548z, hsa-miR-5572, hsa-miR-5588-3p, hsa-miR-5680, hsa-miR-5688, hsa-miR-5696, hsa-miR-570-3p, hsa-miR-579-3p, hsa-miR-582-3p, hsa-miR-582-5p, hsa-miR-588, hsa-miR-595, hsa-miR-596, hsa-miR-6073, hsa-miR-6127, hsa-miR-6129, hsa-miR-6130, hsa-miR-6131, hsa-miR-6133,
hsa-miR-615-3p, hsa-miR-627-5p, hsa-miR-646, hsa-miR-6499-3p, hsa-miR-6507-3p, hsa-miR-652-3p, hsa-miR-654-5p, hsa-miR-664a-3p, hsa-miR-664b-3p, hsa-miR-6731-5p, hsa-miR-6735-3p, hsa-miR-675-5p, hsa-miR-6750-5p, hsa-miR-6751-5p, hsa-miR-6755-3p, hsa-miR-6760-5p, hsa-miR-6769a-5p, hsa-miR-6769b-5p, hsa-miR-6785-5p, hsa-miR-6788-3p, hsa-miR-6795-5p, hsa-miR-6797-5p, hsa-miR-6803-5p, hsa-miR-6815-5p, hsa-miR-6822-5p,
hsa-miR-6832-5p, hsa-miR-6838-5p, hsa-miR-6849-3p, hsa-miR-6865-5p, hsa-miR-6868-5p, hsa-miR-6873-5p, hsa-miR-6877-5p, hsa-miR-6883-5p, hsa-miR-6885-5p, hsa-miR-6887-5p, hsa-miR-6889-3p, hsa-miR-7-1-3p, hsa-miR-7-2-3p, hsa-miR-7-5p, hsa-miR-7109-5p, hsa-miR-7153-5p, hsa-miR-7161-3p, hsa-miR-744-5p, hsa-miR-7977, hsa-miR-8064, hsa-miR-8069, hsa-miR-8073, hsa-miR-8075, hsa-miR-8081, hsa-miR-8085,
hsa-miR-8485, hsa-miR-877-3p, hsa-miR-877-5p, hsa-miR-892c-5p, hsa-miR-92a-2-5p, hsa-miR-92a-3p, hsa-miR-92b-3p, hsa-miR-93-5p, hsa-miR-937-5p, hsa-miR-940, hsa-miR-9500
